positive regulation of organ growth
Homo sapiens, Gene Ontology annotations

Any process that activates or increases the frequency, rate or extent of growth of an organ of an organism.

Identifier: GO:0046622
Parent terms: is a regulation of organ growth; is a positive regulation of developmental growth; is a positive regulation of multicellular organismal process
Regulates: positively regulates organ growth
Child terms with annotated genes: positive regulation of heart growth (35)
Aspect: biological process
Evidence codes: IEA electronic annotation

Genes annotated directly (2):
- SMO (smoothened, frizzled class receptor): involved in, IEA
- IGF2 (insulin like growth factor 2): involved in, IEA

Further genes annotated to more specific terms (35):
- ACACB (acetyl-CoA carboxylase beta)
- AKAP6 (A-kinase anchoring protein 6)
- BASP1 (brain abundant membrane attached signal protein 1)
- BMP10 (bone morphogenetic protein 10)
- BMPR1A (bone morphogenetic protein receptor type 1A)
- CCNB1 (cyclin B1)
- CDK1 (cyclin dependent kinase 1)
- EDN1 (endothelin 1)
- ERBB4 (erb-b2 receptor tyrosine kinase 4)
- FGF2 (fibroblast growth factor 2)
- FGFR2 (fibroblast growth factor receptor 2)
- GLI1 (GLI family zinc finger 1)
- IGF1 (insulin like growth factor 1)
- MEF2C (myocyte enhancer factor 2C)
- MIR17HG (miR-17-92a-1 cluster host gene)
- MIR199A1 (microRNA 199a-1)
- MIR19A (microRNA 19a)
- MIR19B1 (microRNA 19b-1)
- MIR204 (microRNA 204)
- MIR208A (microRNA 208a)
- MIR222 (microRNA 222)
- MIR509-1 (microRNA 509-1)
- MIR548C (microRNA 548c)
- MIR590 (microRNA 590)
- NOTCH1 (notch receptor 1)
- NRG1 (neuregulin 1)
- PIM1 (Pim-1 proto-oncogene, serine/threonine kinase)
- PROX1 (prospero homeobox 1)
- RBPJ (recombination signal binding protein for immunoglobulin kappa J region)
- TBX2 (T-box transcription factor 2)
- TBX20 (T-box transcription factor 20)
- TGFBR3 (transforming growth factor beta receptor 3)
- WT1 (WT1 transcription factor)
- YAP1 (Yes1 associated transcriptional regulator)
- ZFPM2 (zinc finger protein, FOG family member 2)
